GO term: presynaptic endocytic zone
Species: Bos taurus
Database: Gene Ontology annotations
Description: A specialized region of the plasma membrane and underlying cytoplasm which surround the the active zone, into which synaptic vesicle membranes are recycled following exocytosis. It is especially enriched in endocytic proteins following intense activity.
Identifier: GO:0098833
Parent terms: is a cellular anatomical structure; part of presynapse
Aspect: cellular component
Evidence codes: IEA electronic annotation

Genes annotated directly (3):
- PACSIN1 (protein kinase C and casein kinase substrate in neurons 1): is active in, IEA
- MYO6 (myosin VI): is active in, IEA
- ITSN1 (intersectin 1): is active in, IEA
